FAD-dependent H3K4me/H3K4me3 demethylase activity
Gallus gallus, Gene Ontology annotations

Catalysis of the removal of a methyl group from a di- or a monomethyl-lysine residue at position 4 of the histone H3 protein. This is a flavin adenine dinucleotide (FAD)-dependent amine oxidation reaction.

Identifier: GO:0140682
Synonyms: histone H3-di/monomethyl-lysine-4 FAD-dependent demethylase activity
Parent terms: is a oxidoreductase activity, acting on paired donors, with incorporation or reduction of molecular oxygen; is a histone H3K4 demethylase activity
Aspect: molecular function
Evidence codes: IBA biological aspect of ancestor; IEA electronic annotation

Genes annotated directly (2):
- KDM1A (lysine demethylase 1A): enables, IEA; IBA
- KDM1B (lysine demethylase 1B): enables, IEA
